Organism: Homo sapiens
Source: Enrichr library Rummagene kinases
Set type: gene sets mined from supplementary tables of open-access papers
Resource: https://rummagene.com/

Genes (522):
ABCB1, ABCB6, ABCC1, ABCE1, ABCG2, ABL1, ACAP1, ACAP2, ACE, ACTN4, ADAM10, ADAM17, ADAMTS15, ADARB1, ADCY1, ADCY2, AGO1, AGTR1, AKAP10, AKIP1, AKT1, AKT2, AMELX, AMELY, AMOTL1,
ANO1, APAF1, APC2, APOB, APOE, APP, AR, ARF1, ARF4, ARF6, ARHGEF1, ARL4A, ARL8B, ARRB2, ARSB, ASAP1, ATAT1, ATF1, ATL3, ATM, ATR, AURKA, AXIN1, AZIN1, BABAM2,
BAIAP2, BARD1, BAX, BCAR1, BCL2, BCR, BDKRB1, BECN1, BMP15, BMPR1B, BRCA1, BRCA2, BRIP1, BRK1, BST2, CA1, CA2, CACNA1B, CALR, CAMK2G, CASP2, CASP8, CASR, CAV1, CCNB1,
CCND1, CD24, CD36, CD44, CDC42, CDH1, CDK1, CDK4, CDK9, CDKN1A, CDKN2A, CELSR2, CFL1, CFTR, CHD1, CHEK1, CHEK2, CKLF, CLDN1, CMTR1, COIL, COL1A1, COMT, COPS6, CPT1A,
CREB1, CRH, CRHR1, CSF1, CSF1R, CSF2RA, CSNK1G1, CSNK2A1, CSNK2A3, CTBP2, CTCF, CTLA4, CTNNB1, CTTN, CUX1, CYB5A, CYP2C18, CYP2C19, CYP2C9, CYP2D6, CYP2D7, CYP2E1, DCN, DDX23, DECR1,
DHX15, DHX16, DHX58, DICER1, DLC1, DNAH8, DNMT3A, DRG1, EEA1, EGFR, EHMT2, EIF2AK3, EIF2AK4, EIF2S1, ELK1, EPCAM, EPO, ERBB2, ERBB3, ERBB4, ERCC1, ERCC2, ERN1, ESR1, ESRP2,
ESS2, ETV6, EZH2, EZR, FAAH, FAM20A, FANCA, FANCD2, FANCI, FBXO28, FBXW7, FGF14, FGF2, FGFR1, FGFR2, FGFR4, FHIT, FIP1L1, FLT4, FMR1, FOXA1, FOXL2, FOXO3, FOXP3, FXYD1,
GAB1, GALNT12, GALNT6, GAPDH, GAS7, GATA3, GFAP, GHR, GJA1, GJB1, GLS, GNAS, GPI, GPNMB, GPR132, GRB2, GRHL1, GRHL3, GRIA1, GRIN1, GSK3B, GTF2B, GUCY2F, HDAC1, HEBP1,
HEY1, HFM1, HIF1A, HIVEP3, HP, HPR, HRAS, HSF1, HSP90AA1, HSP90AA4P, HSP90AB1, HSP90AB3P, HSPB1, IKBKE, IL1B, IL4R, IMMT, INS, IRF8, ITCH, JAK2, KAT5, KCNE1, KCNJ11, KCNJ2,
KCNQ1, KCNQ2, KEAP1, KLF4, KLHDC7A, KMT2C, KRAS, KRT15, L3MBTL3, LAMB1, LCK, LDLR, LDLRAP1, LEPR, LGALS4, LINC02210-CRHR1, LMAN1, LMNA, LOX, MAP1LC3A, MAP2K4, MAP2K5, MAP2K6, MAP3K1, MAPK1,
MAPK14, MAPK8, MAPK8IP1, MAPK8IP3, MAPKAPK2, MASTL, MCM8, MDM2, MED12, MED14, MEN1, MIB1, MIEN1, MLH1, MME, MMP14, MMP2, MMUT, MR1, MSH2, MSN, MST1, MST1L, MST1R, MTA1,
MTA2, MTA3, MTHFR, MTOR, MUC5AC, MUTYH, NAE1, NANOG, NANOGP1, NANOGP8, NAT1, NAT2, NBN, NCK1, NCK2, NEDD4, NEDD4L, NEDD8, NEDD9, NFKBIA, NME1, NOD2, NOS3, NOTCH1, NOTCH3,
NQO1, NR4A2, NRAS, NRP1, NSF, NUB1, NUMB, NUTF2, OCRL, P2RY2, PA2G4, PADI4, PAFAH1B1, PAK1, PAK2, PAK4, PALB2, PARD3, PARD6A, PARP1, PCNA, PDCD10, PDGFRA, PDP1, PGR,
PHLDA3, PICK1, PIK3C3, PIK3CA, PIK3CB, PIK3CD, PIK3CG, PIN1, PITX2, PKD1, PKD2, PLD1, PLD2, PLEK, PLK4, PLP1, PMP22, POLG, POLR3K, PON1, POT1, POU1F1, POU5F1, POU5F1B, PPARG,
PPM1G, PPP2R1A, PRDX1, PRKAA1, PRKAB1, PRKCA, PRKCE, PRKDC, PRL, PRNP, PRP4K, PRRT2, PRRX1, PSEN1, PSMD5, PSTPIP1, PTEN, PTK2, PTK2B, PTPN11, PTPN18, PTPRF, PTPRJ, PXN, RAB10,
RAB11A, RAB1A, RAB22A, RAB23, RAB24, RAB27A, RAB2A, RAB33B, RAB34, RAB35, RAB4A, RAB5A, RAB6A, RAB6C, RAB6D, RAB7A, RAB7B, RAB8A, RABAC1, RAC1, RAC3, RAD51, RAD51B, RAF1, RALGDS,
RAN, RBBP8, RDX, RELA, RET, RHOA, RHOC, RHOQ, RIC8A, RIN1, RIOK2, RNASE1, RND1, RNF213, RNPEP, RPL27A, RPS6KB1, RRM1, RUNX2, RYR1, S100A4, SCN1A, SCN2A, SCRIB, SDHB,
SDHD, SEC24D, SELENBP1, SELENOW, SEMA3F, SENP1, SEPHS1, SF3B1, SFTPC, SH2B1, SH3BP4, SIRT1, SIRT6, SKP2, SLC5A5, SLC9A1, SLCO1B1, SLCO1B3, SLCO1B7, SLX4, SMAD3, SMAD4, SMN1, SMN2, SMURF2,
SOD2, SPHK1, SPRY2, SRC, SRGAP2, STARD13, STARD8, STAT1, STAT2, STAT3, STAT5A, STIM1, STK11, SVIL, SYK, SYVN1, TALDO1, TCF4, TDP1, TERT, TET1, TF, TGFB1, TGFBR1, TGM2,
TIAM1, TIPRL, TLK2, TLN2, TOE1, TOP1, TOX3, TP53, TP73, TPT1, TPT1P8, TRIM25, TRIM28, TRIM62, TRIO, TRPM7, TRPV1, TRPV4, TSC22D3, TUBB3, TYRP1, U2AF1, UGT1A1, UIMC1, UMOD,
UQCRH, UQCRHL, USF1, USF3, USP1, VAV1, VDR, VIM, VPS35, VRK3, WDR43, WEE1, WWOX, XPA, XRCC1, XRCC2, YAP1, YIPF5, ZAR1, ZHX2, ZNF217, ZNF516

Gene list: PMC7378213-41598 2020 68649 MOESM4 ESM.xlsx-BreastCancer genes-BRAF BRAF
Study: PMC7378213
